Disease: mitochondrial complex III deficiency nuclear type 2
Species: Caenorhabditis elegans
Database: Alliance of Genome Resources disease annotations
Description: A mitochondrial metabolism disease characterized by motor disability, with ataxia, apraxia, dystonia, and dysarthria, associated with necrotic lesions throughout the brain and has material basis in mutation in the TTC19 gene on chromosome 17. It has an autosomal recessive inheritance pattern.
Identifier: DOID:0060351
Synonyms: MC3DN2
Parent terms: is a mitochondrial complex III deficiency
Evidence codes: IEA electronic annotation

Associated genes (1):
- ddl-3 (TPR_REGION domain-containing protein): implicated via orthology, IEA based on TTC19 (Hsa), Ttc19 (Dme)
